charge
Homo sapiens, Harmonizome dataset GeneRIF Biological Term Annotations

Set type: biological term
Association: gene-biological term associations from literature-supported statements describing functions of genes
Measurement: association by literature curation

Genes (138):
- ACHE (acetylcholinesterase (Yt blood group))
- ACO1 (aconitase 1)
- ADGRG6 (adhesion G protein-coupled receptor G6)
- AHCY (adenosylhomocysteinase)
- ALB (albumin)
- APOA1 (apolipoprotein A1)
- APOA2 (apolipoprotein A2)
- APP (amyloid beta precursor protein)
- ATP5F1A (ATP synthase F1 subunit alpha)
- ATP5PD (ATP synthase peripheral stalk subunit d)
- ATP7B (ATPase copper transporting beta)
- BLM (BLM RecQ like helicase)
- BPY2 (basic charge Y-linked 2)
- BRCA1 (BRCA1 DNA repair associated)
- C1QB (complement C1q B chain)
- CACNA1A (calcium voltage-gated channel subunit alpha1 A)
- CACNB2 (calcium voltage-gated channel auxiliary subunit beta 2)
- CASP1 (caspase 1)
- CCR4 (C-C motif chemokine receptor 4)
- CCR5 (C-C motif chemokine receptor 5)
- CD247 (CD247 molecule)
- CD3D (CD3 delta subunit of T-cell receptor complex)
- CD3E (CD3 epsilon subunit of T-cell receptor complex)
- CD3G (CD3 gamma subunit of T-cell receptor complex)
- CDH7 (cadherin 7)
- CETP (cholesteryl ester transfer protein)
- CFTR (CF transmembrane conductance regulator)
- CHD7 (chromodomain helicase DNA binding protein 7)
- CHD8 (chromodomain helicase DNA binding protein 8)
- CLDN2 (claudin 2)
- CLDN3 (claudin 3)
- CLDN4 (claudin 4)
- CNGA2 (cyclic nucleotide gated channel subunit alpha 2)
- CRYAA (crystallin alpha A)
- CRYAB (crystallin alpha B)
- CRYGD (crystallin gamma D)
- CRYGS (crystallin gamma S)
- CSF2 (colony stimulating factor 2)
- CTRC (chymotrypsin C)
- CTSG (cathepsin G)
- CXCR4 (C-X-C motif chemokine receptor 4)
- CYTH3 (cytohesin 3)
- DAZ1 (deleted in azoospermia 1)
- DEFA5 (defensin alpha 5)
- DICER1 (dicer 1, ribonuclease III)
- ELANE (elastase, neutrophil expressed)
- EP300 (EP300 lysine acetyltransferase)
- F11 (coagulation factor XI)
- F7 (coagulation factor VII)
- F9 (coagulation factor IX)
- FABP4 (fatty acid binding protein 4)
- FAM124B (family with sequence similarity 124 member B)
- FOLH1B (folate hydrolase 1B (pseudogene))
- FOXP2 (forkhead box P2)
- FOXP3 (forkhead box P3)
- GAB1 (GRB2 associated binding protein 1)
- GABRR1 (gamma-aminobutyric acid type A receptor subunit rho1)
- GALNT1 (polypeptide N-acetylgalactosaminyltransferase 1)
- GCG (glucagon)
- GJA1 (gap junction protein alpha 1)
- GJB1 (gap junction protein beta 1)
- GJD2 (gap junction protein delta 2)
- GLIPR2 (GLI pathogenesis related 2)
- GLRA1 (glycine receptor alpha 1)
- GP1BA (glycoprotein Ib platelet subunit alpha)
- GRB2 (growth factor receptor bound protein 2)
- HLA-A (major histocompatibility complex, class I, A)
- HLA-B (major histocompatibility complex, class I, B)
- HPSE (heparanase)
- HSPD1 (heat shock protein family D (Hsp60) member 1)
- HTR3A (5-hydroxytryptamine receptor 3A)
- HVCN1 (hydrogen voltage gated channel 1)
- IAPP (islet amyloid polypeptide)
- IDE (insulin degrading enzyme)
- IGK (immunoglobulin kappa locus)
- KCNA2 (potassium voltage-gated channel subfamily A member 2)
- KCNJ2 (potassium inwardly rectifying channel subfamily J member 2)
- KCNQ1 (potassium voltage-gated channel subfamily Q member 1)
- KCTD2 (potassium channel tetramerization domain containing 2)
- KLKB1 (kallikrein B1)
- KRT9 (keratin 9)
- LARS1 (leucyl-tRNA synthetase 1)
- LIPE (lipase E, hormone sensitive type)
- LPIN1 (lipin 1)
- LY96 (lymphocyte antigen 96)
- MAPT (microtubule associated protein tau)
- MAVS (mitochondrial antiviral signaling protein)
- MBP (myelin basic protein)
- ME3 (malic enzyme 3)
- MET (MET proto-oncogene, receptor tyrosine kinase)
- MMP2 (matrix metallopeptidase 2)
- MMP3 (matrix metallopeptidase 3)
- MMP9 (matrix metallopeptidase 9)
- MYBPC3 (myosin binding protein C3)
- NLRP1 (NLR family pyrin domain containing 1)
- NLRP3 (NLR family pyrin domain containing 3)
- NOS1 (nitric oxide synthase 1)
- PAH (phenylalanine hydroxylase)
- PF4 (platelet factor 4)
- PHOSPHO1 (phosphoethanolamine/phosphocholine phosphatase 1)
- PHOSPHO2 (phosphatase, orphan 2)
- PIK3CG (phosphatidylinositol-4,5-bisphosphate 3-kinase catalytic subunit gamma)
- PLN (phospholamban)
- PLPP1 (phospholipid phosphatase 1)
- PNLIP (pancreatic lipase)
- PPIP5K2 (diphosphoinositol pentakisphosphate kinase 2)
- PRNP (prion protein (Kanno blood group))
- PRTN3 (proteinase 3)
- RALGDS (ral guanine nucleotide dissociation stimulator)
- RAP1A (RAP1A, member of RAS oncogene family)
- REV1 (REV1 DNA directed polymerase)
- RPE65 (retinoid isomerohydrolase RPE65)
- RPL29 (ribosomal protein L29)
- S100A4 (S100 calcium binding protein A4)
- SCN4A (sodium voltage-gated channel alpha subunit 4)
- SCN5A (sodium voltage-gated channel alpha subunit 5)
- SCN9A (sodium voltage-gated channel alpha subunit 9)
- SEMA3E (semaphorin 3E)
- SERPINA1 (serpin family A member 1)
- SLC10A2 (solute carrier family 10 member 2)
- SLC15A1 (solute carrier family 15 member 1)
- SLC1A1 (solute carrier family 1 member 1)
- SLC26A5 (solute carrier family 26 member 5)
- SLC5A1 (solute carrier family 5 member 1)
- SLC6A1 (solute carrier family 6 member 1)
- SNCA (synuclein alpha)
- SOD1 (superoxide dismutase 1)
- SRSF1 (serine and arginine rich splicing factor 1)
- TF (transferrin)
- THRB (thyroid hormone receptor beta)
- TLR4 (toll like receptor 4)
- TP53 (tumor protein p53)
- TPM2 (tropomyosin 2)
- TSHR (thyroid stimulating hormone receptor)
- TTN (titin)
- VEGFA (vascular endothelial growth factor A)
- VWF (von Willebrand factor)
- XPA (XPA, DNA damage recognition and repair factor)
